Organism: Xenopus tropicalis
Source: Gene Ontology annotations
Aspect: molecular function
Evidence codes: IEA electronic annotation

Genes annotated directly (1):
- arsg (arylsulfatase G): enables, IEA

GO term: N-sulfoglucosamine-3-sulfatase activity
Catalysis of the hydrolysis of the 3-sulfate groups of the N-sulfo-D-glucosamine 3-O-sulfate units of heparin.
Identifier: GO:0033889
Parent terms: is a sulfuric ester hydrolase activity
